Organism: Mus musculus
Source: miEAA, GO Annotations indirect mature

microRNAs (107):
mmu-let-7b-5p mmu-miR-105 mmu-miR-1187 mmu-miR-1192 mmu-miR-1193-3p mmu-miR-1198-5p mmu-miR-124-3p mmu-miR-129-1-3p mmu-miR-129-2-3p mmu-miR-149-5p mmu-miR-150-5p mmu-miR-17-5p mmu-miR-181a-5p mmu-miR-183-5p mmu-miR-184-3p mmu-miR-185-5p mmu-miR-1896 mmu-miR-1903 mmu-miR-1943-5p mmu-miR-1958 mmu-miR-1971 mmu-miR-1981-5p mmu-miR-1983 mmu-miR-19b-3p mmu-miR-1a-3p
mmu-miR-1b-3p mmu-miR-1b-5p mmu-miR-206-3p mmu-miR-216a-5p mmu-miR-216b-5p mmu-miR-21a-3p mmu-miR-222-3p mmu-miR-223-3p mmu-miR-26a-5p mmu-miR-27a-3p mmu-miR-291a-3p mmu-miR-294-3p mmu-miR-295-3p mmu-miR-297a-5p mmu-miR-297b-3p mmu-miR-301b-3p mmu-miR-302a-3p mmu-miR-302b-3p mmu-miR-302d-3p mmu-miR-3064-5p mmu-miR-3065-5p mmu-miR-3071-5p mmu-miR-3085-3p mmu-miR-3087-3p mmu-miR-3092-3p
mmu-miR-3097-5p mmu-miR-30e-5p mmu-miR-3110-5p mmu-miR-324-3p mmu-miR-329-3p mmu-miR-335-3p mmu-miR-340-5p mmu-miR-344d-3p mmu-miR-344e-3p mmu-miR-3470b mmu-miR-3473a mmu-miR-34b-5p mmu-miR-362-3p mmu-miR-362-5p mmu-miR-369-3p mmu-miR-374b-5p mmu-miR-410-3p mmu-miR-412-3p mmu-miR-425-5p mmu-miR-466a-3p mmu-miR-466a-5p mmu-miR-466b-3p mmu-miR-466c-3p mmu-miR-466d-3p mmu-miR-466d-5p
mmu-miR-466e-3p mmu-miR-466e-5p mmu-miR-466f-3p mmu-miR-466i-3p mmu-miR-466i-5p mmu-miR-466k mmu-miR-466l-5p mmu-miR-466m-3p mmu-miR-466n-5p mmu-miR-466o-3p mmu-miR-466p-3p mmu-miR-466p-5p mmu-miR-467f mmu-miR-467g mmu-miR-471-3p mmu-miR-495-3p mmu-miR-5101 mmu-miR-511-3p mmu-miR-5110 mmu-miR-5119 mmu-miR-5125 mmu-miR-5127 mmu-miR-541-5p mmu-miR-669f-3p mmu-miR-696
mmu-miR-758-3p mmu-miR-7a-1-3p mmu-miR-7a-2-3p mmu-miR-7b-5p mmu-miR-882 mmu-miR-883a-5p mmu-miR-9-5p

microRNA set: beta-tubulin binding (GO:0048487)
